Factor: HIF3A (hypoxia inducible factor 3 subunit alpha) (part 2 of 4)
Species: Homo sapiens
Database: GTRD 20.06
Method: at least one ChIP-seq meta-cluster of the factor in the promoter, -1000 to +100 bp from the transcription start site

Bound genes, continued:
ENSG00000214826, OTOP2, TMEM65, NCBP2AS2, TMEM237, CNPPD1, GPS1, PTGER2, ENSG00000238279, NCBP3, NGRN, LAMP1, OTUD7B, SMC4, ARPC3, POU3F1, LOC124902108, RPS20P33, SLC35B4, DNAJC18, CHID1, ENSG00000253390, FLOT1, ENSG00000263620, MCM9,
NMNAT3, PPP1R35-AS1, NXPE1, WDR90, ARMCX3, LINC03015, ENSG00000267581, INTS1, L3MBTL1, TXLNB, TMTC4, LGI4, ST3GAL1, ENSG00000251670, UTRN, ARHGEF2, VPS18, ACAD10, MRPS2, PDZD4, FMNL2, COL16A1, SYT12, RPL31, WWC2-AS2,
SLC52A3, FHIP2B, GBA1, VWA5A, GSE1, LINC02048, G2E3, POLR2D, BCORL1, MAP3K11, RTL10, H2AC16, WASHC2C, DGUOK, AL354919.2, SPC24, GLDC, ENSG00000255254, AC134312.1, AC009133.2, AC020765.2, MYO5B, ENSG00000227671, ENSG00000228054, CD2AP,
PPID, GUCY2D, ETV6, SLC25A16, TIMM23B, GEMIN7, DDX27, SYNGR3, OSBPL9, NOP10, DUSP13B, MED15, ZNF585B, TRA2B, PGAP3, AC034206.1, PBX4, BCL6B, AL118558.3, TRPV2, ENSG00000149557, ETF1, PHOSPHO2, ENSG00000243993, FOXP1,
MPP2, AL512488.1, ZNF444, ARL6IP6, PPHLN1, COL13A1, CHST4, COX14, ESYT3, KRTAP5-6, GAS2L1, CCT3, MKRN1, LINC02321, MIR7111, LMNTD2, PIERCE1, RNU2-2, AC016738.1, ENSG00000244480, RCOR1, ENSG00000277108, ZNF358, NXT2, ENSG00000167774,
NUFIP1, ENSG00000250362, MTA2, POLR3B, UBR4, PDZD2, LINC02102, ZNF337, NABP2, GFPT2, LRP5, GID8, UFL1, LITAF, COMMD10, NRG4, HPS5, ENSG00000261804, RANBP2, MMUT, HCG15, MTPN, ENSG00000256100, GGH, DPYSL3,
ADIRF, H2BC12, SOX5, NOC4L, ENSG00000245281, SRP54, NFE2L1, GDPGP1, GFI1B, ENSG00000225039, RTTN, MIR4530, SENP2, SERGEF, ALG8, SAT2, IL17RB, APOBEC3B, ZNF888, DYNC1I2, B4GALT7, ITCH, FAM157D, MIR95, PATZ1,
CDCA2, FAM47E, AC009309.1, LINC01194, TMEM191C, RAB7A, NLK, FHOD3, TXNL1, GCNT1, MIR3912, ALKBH3, VAX2, DUBR, ANKS1A, SYT5, TEP1, NKAIN4, FKBP15, VWA1, ITGA2B, ENSG00000272459, USHBP1, DUT, NDUFAF6,
CMIP, CCNT1, MBD3L1, ZSWIM8, LOC107984948, ALG13, AC012615.5, RPS6KA5, AC103925.1, MIR5197, RGS16, DFFA, METTL27, CRYBG1, MAP2K5-DT, MTSS1, RPP25, SLC25A5-AS1, NIPAL1, LINC-PINT, TNFRSF10A-DT, AC005280.1, CDKN1B, TOR1AIP2, ATP6V1E2,
TRIM35, ENSG00000233124, LINC01511, ENSG00000260714, ENSG00000105793, DEPDC1B, AC005013.1, COX7A2L, CSGALNACT1, MYL6, AR, CPSF4, PSD2-AS1, AGTRAP, CEP20, IFRD2, DNAJC27, ENSG00000163156, SNORD27, SLC25A36, XTBD1, ENSG00000280717, AL162386.2, PRKAR1B-AS2, RBBP8NL,
LGALSL, NIPA1, FOXK1, CRACR2B, AREL1, MEMO1, EMSY-DT, ZNF596, DENND10, P2RX4, RNPEPL1, ZRSR2, HECW2, RAB3B, TSPAN9, NOC2L, STON2, MAP1S, MAN2A1, SDC2, ZYX, ZNF610, ADISSP, EXOSC9, ABHD8,
APTR, TOP6BL, ADSS1, KLHL32, CAMK2B, U7, STEAP1, HSP90AB1, ZBTB48, AGBL4, FGD4, PNO1, MIR375, KLF13, YARS1, BORCS8, LINC03048, GABBR1, ABHD14B, ISOC1, EHBP1L1, LOC105370906, TOP3B, ENSG00000249540, TINCR,
CUL4A, H4C8, RREB1, NECTIN1, TPI1P2, SACK1F, ENSG00000272679, TOPBP1, AC018653.3, EIF4EBP1, RBAK, ZNF639, M6PR, SEC63, AC106028.4, TGM4, RNF214, ENSG00000283663, NSD3, LINC00881, ENSG00000254275, CFAP65, AC003101.2, CCDC88C, AC073896.4,
ENSG00000277324, SRSF3, TTF2, CFAP65-AS1, DNAJB9, MUC20, CDC37, IQSEC1, PCLAF, VANGL1, ENSG00000236008, CEP170, ALDH7A1, RCN1, CEACAMP10, ZNF608, CDC20-DT, KEAP1, GPR137B, ARMCX2, ZNF189, NSA2, ISG20, AC093627.1, RASA2,
ENSG00000232090, KIAA1210, CELSR1, CDH26, AC011445.2, CFLAR, ATP9B, ENSG00000229388, MBTD1, PPP2R3B, EXOC5, MIB2, ECD, SNHG5, COQ10B, AC121757.1, SOX14, Z93930.3, IFRD1, AL049780.2, ZNF346, MRPL58, AASDH, NUP37, SACK1A,
ISYNA1, MIR4428, TM7SF3, ZNF383, PHF21A, HOMER2, SDCBP2, SYNPO2L, LOC388282, ENSG00000272933, FZD8, ENSG00000273908, SMIM24, ENSG00000225806, ENSG00000270607, PTBP2, ARSJ, ENSG00000233747, IQCH, ENSG00000279166, C3orf70, RAPH1, TRUB1, ENSG00000223804, RIGI,
MBP, CCDC107, CLPTM1L, RIMS3, ZNF304, SDR39U1, STAG3L4, CDK5RAP3, TIMM10B, DPH1, EXOC1, RUNDC3A, ENSG00000262560, H2AC17, ANKZF1, AC006213.2, NARF-AS2, ELANE, LOC730098, SEC22A, CDK11A, ZNF347, HES4, SLC68A1, SUCLG2,
MICOS10-DT, ENSG00000225969, PHLDB3, ANKRD63, ENSG00000244265, FANCM, ADAMTS10, GOLGA6L7, RAB24, ENSG00000225506, AC104123.1, ENSG00000224614, SNX9, NUCKS1, ZNF44, MLLT10, ARHGDIG, PTPRS, KCNIP1-AS1, ENSG00000230530, HCG25, SLC25A21, YOD1, APOO, LUC7L2,
ARHGEF16, KIZ, ENSG00000260404, MYB, ENSG00000267852, NANOS1, SH3PXD2B, LDLRAD1, CNTNAP5-DT, RPL10, NOA1, CEP131, TAF5L, ASCC1, SP140L, PDZD8, ATXN2, SLC33A1, UBE2J1, SEC62, PCNA, FKBP8, UNKL-AS1, ZIC2, CNOT4,
TRIB3, SH3YL1, ENSG00000224086, KHDRBS3, AL451007.2, ENSG00000280194, BDH1, ENSG00000259717, STIL, ELOA-AS1, ZNF829, MYL5, LGI1, STAC, PRPF4, DGAT2-DT, MACIR, BCAR4, STK4, LINC01902, SPMIP8, BTBD6, ZNF543, SYNRG, ESF1,
SEPTIN7P13, AL450344.3, EBAG9, SNX29, RABGAP1L-DT, TXNDC16, SNORD46, KRTAP10-4, RBM10, LMBR1L, SLC26A1, ZNF480, ENSG00000234690, PEX1, SOHLH2, AL357314.1, ENSG00000254483, DISP3, ZSCAN1, PLEKHF1, NCOA3, ZNF581, VTI1A, ENSG00000280277, HTT,
PPP4R3B, MRPL3, CD82, KLHL8, ABHD14A-ACY1, ENSG00000269533, ENSG00000269476, ENSG00000188223, LINC01115, FRMPD1, ENSG00000280893, MIR34AHG, LZTS3, AMN1, INIP, RAB40B, LOH12CR2, ENSG00000272994, DRAXIN, ETAA1, CCNO, RAPGEF3, PLXNA3, FRG1JP, MTA1,
ASIC1, CRIP3, ZNF385A, CGGBP1, DCBLD1, PPM1D, EXOSC1, ENSG00000279840, AL121987.1, LRRC3, KCNA4, TMSB4XP4, GLS2, DNAJC3, ENSG00000279865, RAB27B, TRIM36, AC025031.4, DNAJC14, PSMA1, SNORA13, CCDC181, SNRPC, CALM1, STAG2,
AC243571.2, PTGS1, LINC01978, GALNT2, RABL3, ENSG00000232352, GLTP, EXOSC7, MDH1, LINC00901, SOCS5, AL136131.3, SPTY2D1, ENSG00000178636, SMAP2, KCTD11, ENSG00000250613, APEH, TBC1D9B, RANBP10, RNF103-CHMP3, GRHL1, DNAH14, CAPN1-AS1, ENSG00000258130,
AL627171.1, ELN-AS1, DMAC2, CLPP, MSRB3, RPL36AP21, SPDEF, SPATA20, AKIP1, REV3L, HYLS1, MORF4L2, TTC21B, NCOR2, DEMA1, ENSG00000238290, SETD9, SPR, ABRAXAS1, NUAK2, DPY30, LOC100130612, SUPT4H1, HS6ST3, NPDC1,
TMPRSS4, SLC60A2, ENSG00000260742, AMDHD1, AL355303.1, TMEM106A, EIF2AK2, SUMO3, NHLRC1, ENDOD1, ZNF793-AS1, SLC35E2B, LSM11, POLA2, SLF2, TTC1, ENSG00000256810, ZNF497, HOXB9, LOC124904039, MKNK1, GNB1, MIR5087, PREB, WNK3,
OFD1, GTPBP4, ARHGAP40, RBFOX2, CCDC15, ZNF439, AC007993.2, SNRPE, AL645939.4, C10orf143, TXNIP, AC091979.2, MRPL41, GMNN, ENSG00000164393, GGA1, PPP1R12C, LOC105373496, MIR9-3HG, ENSG00000261226, AC007881.3, VGF, FASTKD3, LMF2, FOXA1,
RPS20P23, ARHGEF26-AS1, TP53, GSDMA, TLL1, ADAT1, SOWAHB, RMI1, ENSG00000226954, PRMT5, RHOBTB3, WFDC6, STEAP2, ALX4, TTC14, ATP6V1B1-AS1, TAGAP-AS1, ALG10B, ENSG00000225473, MIA2, ARPIN-AP3S2, VTCN1, EIF2AK3, LOC105371083, ENSG00000237212,
RHOB, ENSG00000223725, DLC1, TLCD2, MED18, ENSG00000230910, EIF2B1, ZNF558, DNAJB2, SSTR3, AL359397.1, CHST10, ZYG11A, ENSG00000275198, SLC31A1, ACVR2B, SLIRP, FOXB1, ENSG00000205534, PTMA, ANKRD13B, EBPL, ENSG00000228839, ANLN, HARS2,
SRPK2, SPTSSB, SIL1, TMEM51, C19orf73, CYP39A1, VPS26C, THBS1, KIF23-AS1, SHROOM2, NMT2, RINL, PSMD3, WDR7, HDAC11, SVOPL, RXFP4, ORC4, SHLD2, PLCXD1, CXADR, LOC442497, MRPL38, ZCRB1, PLCXD3,
USP32, CFL2, MB, ASPG, LRP1B, ENSG00000224361, ENSG00000269755, ENSG00000278334, APOL2, METTL4, EPS8L2, IPO7, AIF1, FZD3, ENSG00000234494, AC068987.2, ZNF519, MLXIP, CTDP1, ENSG00000249240, FBXO36, ACYP2, ENSG00000238085, GYG1, SEC24D,
TMEM260, RAB17, ZNF311, AP001172.2, SURF4, DCAF12, PTPRF, PTTG1, BCAS2, CTNNA1-AS1, CCDC174, GALE, AC080013.5, TUBD1, PINX1, RAB33B, RPSAP31, BOC, ENSG00000279546, LINC01502, C14orf119, LINC00652, ABHD13, THUMPD1, RHOA,
ZNF511-PRAP1, SCD, TGM1, SINHCAF, FOXA3, UNC5A, LMX1B, LOC105371129, RAB8A, RABGGTB, PIGA, PEX14, COX8A, SDHD, NADK2, RAB6C-AS1, ENSG00000218586, AL034428.1, ZNF232-AS1, MT1X, AC211476.2, PPP1CA, CDK5R1, MPZL3, LOC124904795,
SLC10A3, TPM4, TOR3A, FAM25A, GRID2, CABP1, AL139286.2, GORASP2, AP001063.1, TTC14-DT, ZNF226, SCGB1D2, NXF1, NPR3, MRAS, CNGA4, ZNF516, ZNF525, MFAP2, ENSG00000258924, ENSG00000215110, AP1G1, PENK, ENSG00000215483, CORO1A,
ENSG00000233487, COPZ1, LSR, LSM2, ENKUR, EPG5, ENSG00000225173, PPP1R15A, ENSG00000280607, IBA57-DT, TAT-AS1, LOC107984643, LINC02281, ATAD5, PARP2, CERS2, RIOX1, ENSG00000233491, TRIM37, AL359878.1, ZNF823, ZNF629, IGHV1-46, ENSG00000231154, DTNA,
NCK1-DT, C11orf52, SAAL1, ENSG00000275674, ERFE, ENSG00000256825, KRABD2, LOC105369167, PPP1R3G, ABCC12, AGGF1, DHX32, LINC01144, AKAP17A, NAXD-AS1, PTPRH, LOC101929460, MAP3K20, LINC00336, PIP4K2B, NRP2, ENSG00000279161, ENSG00000275130, SGMS1, ENSG00000282682,
ENSG00000261759, ENSG00000229947, ENSG00000235237, GAD1, TERT, ING5, ZBTB18, ECI2, WDR38, GFM2, KIAA0513, ARF1, YIPF5, PIGG, DPYSL2, AL590714.1, TRPV6, SLC25A1, CARS2, KRTAP5-5, TMF1, MRFAP1L1, HMGB3, AL512625.2, FXYD7,
TRIM23, H2BC13, H2BC18, TVP23C-CDRT4, HRAS, SUSD6, CYP2R1, DISP1, TGS1, LOC102724087, FRMD3-AS1, CFAP20DC, CLPX, ENSG00000222439, AL357127.1, RADX, TFE3, PRPF38B, EXOC3L1, AUTS2, ENSG00000270136, NECAP1, ENSG00000234323, ENSG00000279354, PHLPP2,
YAF2, PAIP1, AP005131.7, CGN, LINC01703, RFFL, CUTA, CLDND1-AS1, LOC101927018, MCM7, AC009720.1, AC017048.3, ENSG00000280426, TMX4, SLU7, ENSG00000278887, HEATR5A, ENSG00000255236, ENSG00000279227, FRG1FP, SLC4A1AP, PYDC1, PRKDC, PACRGL, ENSG00000240216,
TIMM50, BRD7, RNU6-1105P, SERTAD2, LINC01586, CCNE2, MCUB, SNAP29, CCDC57, PACS1, USO1, C1QBP, AL390866.1, CHST3, METTL26, UBE2W, SEC24B-AS1, SYT8, ITGAV, ENSG00000259864, CDC50A, AP003306.2, CA3, AC009522.1, ADO,
RBM15-AS1, ENSG00000234571, KANSL1L, CREB3L2, SP3, PRKCH, RASSF1-AS1, C19orf48P, COPS9, RTL6, ENSG00000223653, TRAK2, STARD13, RASGRF1, ZNF513, STX18, KLHL25, ARHGAP17, ILDR2, FBXL15, CLYBL, MAD1L1, DENND6A, ENSG00000249345, RASGRP3,
SMG1, ENSG00000151067, UGGT2, AC005391.1, ESPN, COMMD4, TSFM, DSCR8, LGALS8, LINC00853, GEMIN8, POGLUT1, ENSG00000262691, TMEM39B, POLL, SLC35E4, TRAF1, MYO9B, AC091045.1, MAST3, MAPK6, MISP3, INAVA, MRPL40, AC084018.2,
CD302, MIGA2, PIK3R2, EFCAB14, ENSG00000273340, MICU1, NDUFB6, GCNT2, EPRS1, APP-DT, PLBD2, CCT6P1, ZFX-AS1, THOC5, MTRF1L, KCNH6, EXOSC5, ZNF428, PPP6R2, ENSG00000227036, CISD2, SERINC3, ENSG00000250692, DNPEP, NELFCD,
SFMBT2, OLIG1, GUCY1A2, CCNDBP1, QPRT, ENSG00000259910, TMEM161B-DT, TBCEL, DNM1L, KAT6B, AL356652.1, RN7SL3, ENSG00000259171, NDEL1, GHITM, NKIRAS2, BCRP2, ATP5MF, ESS2, GSDMD, CARD11, CREM, PDCD5, MIR548AL, MISO1,
CHEK1, MNS1, ACAD8, HEATR1, PSMD11, NRF1, ZFTRAF1, ZNF622, ENSG00000233937, GPR137, GABARAPL2, ZNF814, ATP6V1G2-DDX39B, AC079305.3, LMO4, SLC6A13, ENSG00000280362, ARHGEF35, NUDT10, IQCC, PRPF40A, CXorf58, SDHAF2, CLASRP, GLI2,
BLTP2, EFHD2, ERCC1, RAPGEF2, ADAD2-AS1, MINCR, FBXO4, GALNT4, PTPRU, RFX7, BROX, AL157392.3, RAP1GAP2, KREMEN1, DDX11-AS1, MIR193BHG, JOSD2, ENSG00000269388, HK2, LINC01038, ING1, ENSG00000242759, NPC1, PMEL, STXBP4,
MGST2, AL031008.1, GATA3, AC144450.1, CCT4, DPY19L2P2, PLS1, NISCH, HLCS, LOC101927495, MBLAC2, ACTR3B, BAIAP2-DT, ENSG00000270069, XAB2, ENSG00000247317, ANKRD40, NBPF19, LINC01014, BEST1, ENSG00000118990, SSR1, TFB2M, AL121944.1, SIX1,
USF1, CHMP7, KCNK6, ALG1L9P, TOLLIP-DT, AP2A2, DGLUCY, AC243829.1, ST6GALNAC3, N4BP2, ENSG00000225880, FASTKD5, ENSG00000248092, ENSG00000240063, ATG9B, VRK1, SLC5A3, LINC02408, SLC66A1LP, HMGN2, KLF2, CENPK, AP001107.3, PDIA6, AC080078.1,
C11orf98, ZFX, CUEDC1, AP003071.1, ENSG00000215146, CTBP1-DT, RGP1, PPIH, AC144836.1, BMP2K-DT, SFXN5, ENSG00000272145, CRKL, ENSG00000203441, ENSG00000251508, MTX3, ZNF688, ENSG00000265818, CCNB2, OLR1, ENSG00000255432, TNNT3, NAT16, SRRM1, MAPK7,
NOD1, ZNF559-ZNF177, ENSG00000216775, AKAP13, KRT8, NOP16, ENSG00000247699, ENSG00000228616, HNRNPR, PMS2P4, MIR2117HG, KDM4C, ZNF580, PI4KB, POLR2M, RBM20, OXNAD1, SLC47A1, BPTF, DYRK3, CCDC86P2, ACSL3, U2AF1L4, CHRNB2, FBXL20,
ENSG00000272752, SCAANT1, SRSF11, ZNF708, XKR4-AS1, S100PBP, MYBPC1, C8orf82, TASOR, HOGA1, MFSD6L, LRPAP1, RRP7A, B4GAT1-DT, SHCBP1, JCAD, GALT, LINC02658, AC100778.1, SLC60A2-DT, MSX1, ENSG00000213999, SNHG16, TJP3, CIMIP6,
ENSG00000204060, MARCHF6-DT, ARF6, PHACTR3-AS1, MYLK, PRR5-ARHGAP8, PMFBP1, ACVR1, SDHAF4, ENSG00000282278, CLPTM1, ENSG00000226515, DISP2, ENSG00000244239, PCDHB6, LSM4, PCNAP4, AL353803.2, GDPD3, SLC35B3, TRMT9B, MFN2, ENSG00000278982, H3-3A, AC018358.1,
RN7SL382P, RABGAP1L, STAT5B, LIFR-AS1, PAM, ADAT3, KLK6, LOC107986951, SLC1A2, MRPL45, GINS2, SERTAD3, LRRFIP2, NAA30, NUP54, THEMIS, ENSG00000197099, CDH3, COG8, ZNF324B, EYA2, UIMC1, SIAH2, ODAM, UBP1,
CELF4, POTEH, UBA2, MAP3K13, PRIM1, MAPKAP1, SNRPF, FAM114A1, RNF183, ASCC3, ZNF654, PFKFB2, RNF166, YIPF1, OIP5, TFAP2C, CYP2T1P, ENSG00000253172, RNU6ATAC, FIG4, CLPB, TAF13, MAZ, HMGB3P22, SCAF8,
LIN28A, KCNG1, SYCP2L, WDR5B, NMNAT1, ATP5ME, TMEM266, SLC4A11, KCNK1, ZNF205, PI4K2A, DNAJC4, PLAC8, MIR4533, ENSG00000260702, SACK1B, NAP1L4, C10orf88B, AC025766.1, POLR1E, SLC10A7, DMAP1, NOP35P1, ENSG00000271002, UHRF2,
LRP2, ZCWPW2, CAMKMT, C11orf97, ACOT9, RUVBL2, PSMA7, ENSG00000213122, HOXA11-AS, AHCYL1, ZNF689, ENSG00000224032, DCDC1, PVT1, ENSG00000232698, SLC25A28, RPL26L1, AC092634.4, ATP6V0CP3, POP7, ACADS, ENSG00000251079, C4orf54, HAAO, DOCK4,
ANKEF1, SEMA3E, ENSG00000282988, PDE4DIP, MDM2, DEDD2, BLVRB, DNAJB4, ZNF354C, SQSTM1, PTOV1, ADRA1A, ACVR2A, UBE3A, ENSG00000279925, VMA12, CPEB4, ENSG00000258777, POFUT2, MMP11, ZNF470, RELL1, HLA-V, LRSAM1, ZCCHC14,
LINC01609, PHACTR4, ELOVL7, ENSG00000267395, STARD10, CAPG, RTF1, SORL1-AS1, HEIH, PTRHD1, USP38-DT, SLC38A7, RPL23AP79, HARS1, TMEM61, NABP1, NDUFAF8, SPACA9, LTAP1, LINC02742, HSD17B7P2, RBM11, HNRNPCP6, TTC4, PACS2,
UNC50, SLC33A2, ATOSA, GSTK1, UPP2, CDKL1, PSEN2, TM2D1, HSPA8, AC006947.1, DUS1L, WNT7B, TMEM184B, METTL16, CA11, SLC16A13, EFR3A, TCF15, NFKBIL1, TFAP2E, AAMP, MPST, HRCT1, AC074011.1, GPRC5A,
LHFPL4, MTIF3, KCTD15, CCDC69, OTUD1, GON4L, SPOCK1, KIAA1549, AC242426.3, SRPK1, SMURF1, USP11, C2CD2, SLC40A1, SEPTIN7P9, PCNX3, C10orf95, RAB13, SNORA17B, ENSG00000215440, CACNB4, PTPN23-DT, SULT1A1, ZBTB7C, ENSG00000228532,
RDH11, ZNF8-DT, AL161669.3, HERPUD1, SMARCD3, ATL2, PGAP2, ENSG00000253760, LIN7A, CWC15, GLRA3, AL513320.1, AEBP2, NIM1K, ENSG00000279601, VPS26A, C14orf93, AC097532.2, IFT46, CAP1P2, CRYBB2P1, CYP2U1, ZFYVE21, DDX39B, ZNF394,
ZNF35, CAB39, LOC105371240, PYROXD2, ENSG00000260173, FAF1, OXSM, RAET1E-AS1, ITIH4, NEUROD4, CCNJ, FAUP4, SYDE1, ATP2B1, PCOLCE2, SP6, AL117332.1, SYT14, GTF2H2C, DIRC3, Z97192.3, MCM8-AS1, PLPP2, PALS2, TTC17,
PDCD1, EMP2, TTLL3, PPP1R21, GPRC5B, AL392046.1, RAP1GAP, MIR1256, AGA, RNU4-67P, ZNF30, ENSG00000236307, TMEM44, KANSL2, CHD7, CLCN3, CDT1, AC098934.4, GREB1, OTOR, AC010198.1, HSD3B7, UBOX5, SEC14L2, ZNF552,
YKT6, LTN1, HSP90AA1, UBE2D3, CCNI, CNOT12, SIAE, CHRM3, ENSG00000225675, SYTL2, LETM1, TEAD1, SNHG1, AQP5, SMIM26, ENSG00000197912, RNU6-92P, RNU2-19P, ENSG00000269054, MANEAL, ENSG00000226964, CPE, MYH14, ZC3H12A, ZNF329,
TENM4, FIS1, TEX14, PDIA3, MYCNOS, TNFAIP8, FBXO25, ENSG00000259459, MEX3D, NGFR, SLC26A10P, EXT2, TMEM129, TMEM101, DNTTIP2, MAPK10, PEBP4, SIRT2, COQ8A, STAG3L3, AZI2, RAI1, AL512288.1, ENSG00000260526, RASL10B,
KIF12, ENSG00000267905, PGF, DUOX2, DYNLRB1, VASN, DVL2, SDHAP2, CTR9, AC142472.1, RAP1A, TBCK, VSIG10L, DUSP7, BBS7, MIR4692, CLEC4OP, NMBR, AL512604.3, ABCC3, ABCD4, ENSG00000271200, SRP19, INTS7, H2BC17,
PCMT1, TRBV29OR9-2, CASP8, CLDN1, ENSG00000272086, NDUFA9, DGKA, RC3H1-DT, PPP5D1P, UBA5, RFT1, AFF4-DT, SLC39A11, AMER1, THEM6, MIR6828, IRF2BP2, EIF5B, DTNB, SPTB, ELAPOR1, STXBP2, MIR933, CDC20, IRF9,
ENSG00000254762, PARP6, LINC01767, VPS33B, UBAP1, RPL12, PRPH, RADIL, ARHGEF39, LNCOC1, NARS1, SRSF8, PTP4A3, ENSG00000244560, ZNF169, ENSG00000270876, CPT2, FKBP9, GPR37, AC254629.1, DLGAP4, TMEM54, CEMIP2, EFNA4-EFNA3, TIMM13,
SENP6, SCTR-AS1, BCAR3, EIF3H, ENSG00000259425, PPP1R12B, SRSF9, ZNF605, CHRNE, AKAP9, SBF2, HINT1, ENSG00000256725, LINC01686, HMGCLL1, CHPF, PTPRE, MIR190B, LINC01968, NPPB, LINC02982, DYNLT2, GPX3, ENSG00000265469, ENSG00000250115,
GRIK4, MOB1A, CCDC191, MYRIP, TMTC2, ENSG00000218173, PLXND1, MTDH, MIR210, MIR6775, EPB41L4B, IDH3A, LOC107986237, AL391069.3, LINC01426, SPATS2, ENSG00000229766, CELSR2, RNF43, ENSG00000248538, ZNF790, AC093496.1, BCL6, AC009097.4, CEP112,
ENSG00000277782, ROR2, AC020910.5, STPG1, MIR4449, DBI, STAT1, ENSG00000203706, PHLDB2, ST6GALNAC4, RPL10P17, DPF2, ENSG00000273015, RNF10, TBCB, LINC01671, SLC29A2, PAH, CAND1, PGAM5, CALB1, PLAG1, ENSG00000280104, SNX19, NXN,
ENSG00000232554, LDB3, PPAN-P2RY11, TSC22D1, FLVCR1, AC093277.1, ENSG00000228918, ENSG00000257052, GOLGA8B, ITGB1BP1, CDKAL1, ACADSB, ITGB2-AS1, PARP12, ZNF852, ENSG00000226652, TIMM44, SRRM2-AS1, AC064801.1, BMS1P1, ADCY7, ADCY6-DT, WNK2, AP4E1, UBR3,
ANKRD20A11P, ZSCAN25, FLNB, C5orf34, HLA-DRB6, ENSG00000235084, HCCS, GASK1B, LINC02475, SLC16A7, ATF3, ENSG00000273217, LINC02098, ENSG00000267699, ZNF699, FBXO46, ZNF467, ENSG00000257512, RBAK-RBAKDN, TJAP1, ERCC5, PPM1L, UBE2I-AS1, DUS2, ENSG00000234350,
BRMS1, ALS2, ADH5, CENPO, AC003991.1, HSPG2, C1GALT1C1L, AL645608.7, ENSG00000231304, SDK1, PCBD1, PLEKHH1, HPN, PRAG1, UBE2F-SCLY, UQCC6, ENSG00000250299, CPSF3, DNAH2, GTF2IP12, CREB5, LINC02688, ICAM3, FOXK2, FAM86DP,
SPIN4, SEMA3G, GATD1-DT, TTC27, TSGA10, PALB2, ALDH18A1, AK1, ST8SIA1, ENSG00000188185, STK32C, INKA1, ADAMTS7, UBL3, GUSBP1, ANKRD36, PROX1, ENPP3, IMMP1L, CASKIN2, OSER1, HOPX, PAK4, ZNF254, NOC3L,
ENSG00000253330, PDHB, ABCB9, KIAA1328, SMC3, SUPT7L, DUX4L17, ENSG00000259695, GMFG, MSL3, PET100, ENSG00000269303, UBXN2A, SPECC1-DT, PBLD, SLC75A1, SPECC1L, GAS2, INSR, CEP57L1, COSMOC, GADD45G, LY6G5C, KIAA0319L, PDYN-AS1,
LRIG2, RPS12, U2AF1, VPS9D1, LOC124903852, RAB19, D2HGDH, SGTA, COXFA4L2, CARD19, STIP1, CPB2-AS1, ATP6V0B, CHERP, UBA1, DAAM1, AK7, MYORG, CFAP57, TCEANC2, MICALL1, SEM1, TNFRSF10B-AS1, POLR3H, SPNS1,
PIWIL4, AL353622.2, TMEM94, POLR1A, TBX10, GASK1B-AS1, ENSG00000273299, KATNA1, CCDC127, PLK4, VASH2, ENSG00000279971, PSMB9, SNAP23, MTF2, BCKDHA, UBAC2-AS1, GIGYF2, AL442128.2, ENSG00000231188, KLC4, ENSG00000226856, TMED1, ENSG00000259441, HPS4,
NUDT22, TMEM63C, ABHD2, ABCA7, KDSR-DT, LOC101928893, ENSG00000282527, ENSG00000260565, SLC35E1, MIR574, RNFT1, ACSS3, MRPL43, PLP2, POU2AF3, KRABD4, ENSG00000229970, ATP2A2, CRIPT, LRRC8E, LMTK1, RPS27L, ENSG00000268133, TRADD, ZFP37,
ASCC2, ZNF326, KCNK2, MAP3K5, TMEM35B, ZER1, CLDN11, SLX9, MALT1, ALPK1, SIK2, ARRDC3, RNU5E-1, CENPU, ZNF81, ABITRAM, AC005288.1, MAGEF1, ENSG00000263627, ARL14EP, ADGRF1, RPL22L1, AC099684.3, MYRF, PDCD7,
CNIH4, STK4-DT, NPY4R, AC019254.1, DNASE1, DDX19A-DT, AACSP1, BLCAP, NCAPD2, RRP1B, PNRC1-DT, MTMR10, CNTN5, ALKAL2, DNAI1, HPS6, MYBPH, HLX, SET, ANKRD54, ENSG00000279450, NUCB2, TBP, HAUS6, HEXA-AS1,
CREB1, DCPH1, MANSC1, C1orf21-DT, CRBN, RBM42, AUNIP, BMS1, RAPGEF1, MICAL3, RECQL4, NFASC, SYCE2, ENSG00000257935, PRECSIT, ENTREP3, SREK1IP1, ADIPOQ, NUP88, AL356488.2, RRAS2, RIPK1, DMRTC2, ENSG00000271495, MIR219A1,
ITGAE, ITGB3, DNAAF1, PTDSS2, APH1B, UQCRFS1-DT, RNU5E-4P, KLHL36, KLF10, ENSG00000280987, ENSG00000250282, PLEKHA3, STARD9, PDXDC2P, TCF12, MPIG6B, ZNF292, ENSG00000259522, LINC00574, IL12B, ELF1, NOCT, RPN1, ENSG00000257953, RPS6KB2,
AGR3, PLA2G4B, ZNF256, P2RX6, SNRPA1, ANKRD22, DHX33, ENSG00000274269, SLC25A25, DDIT3, NDUFA7, AZGP1P2, ATRAID, LINC01623, COPG1, GLT8D1, ZBTB7B, CKAP2-DT, ATP5MC3, KIF21B, YAP1, MCM3, FAM193B, TP53I3, AL139383.1,
Z97653.1, BRD8, BICD1, TNFRSF1A, RSBN1, ZKSCAN1, PCDHB16, ENSG00000205794, CD46, AC118755.2, VPS37B, ZNF449, AL499627.1, SLC11A2, ABHD4, CCK, HAUS5, ZNF225-AS1, AL354811.1, HTD2, NSMF, DNAJB11, SKOR1-AS1, ENSG00000279988, PKHD1L1,
PIP, DDB2, ENSG00000234775, ST3GAL4, DENND3, CDC50B, DGKZ, YIPF2, ZDHHC16, POLR1H, HOXC13, SMAGP, NIBAN3, UBB, PLIN2, KIDINS220, ENSG00000223398, SRSF4, WASHC2A, SLC67A1-AS, TMED10, ENSG00000226510, MIR548X, STEEP1, MSANTD3,
INPP5A, USP3-AS1, ENSG00000268797, AL139424.1, MAML3, ENSG00000239926, AC025437.1, NOL7, ENSG00000280671, AL135905.1, DENND2B, AFG2B, ENO1, TNFRSF10B, PCLO, YBX1, EFCAB12, CTNS, ENSG00000236021, STRA6, PIP5K1C, ZBTB35, ZNF181, AK6, ZZEF1,
CHD6, RIMS2, TMEM132E-DT, KBTBD11-OT1, AP006287.2, NCAPG2, MARK3, FAM53B, AL035420.3, LINC00355, PIGB, PCSK1N, NCBP2, FASTKD4, MCM4, LINC00703, EPB41L1, APOF, CDK3, CKMT2, HSD17B4, NARF, ENSG00000273066, STOML1, PRPSAP2,
PHF14, RRAGC-DT, ING4, TWF2-DT, AC009495.3, WDR74, SLC4A8, EXOG, ANKRD6, LINC02889, CCM2, KCNG3, POU6F2, NPAS1, PLA2G15, GPC5, TRAM1, CBX7, BECN1, RTRAF, AC009093.2, C16orf86, POLRMT, PRNP, SEC22B,
SH2D2A, ZNF460, KIFC3, EED, API5, GNL3, ZNF486, CKAP2L, MIR3143, ARID3C, GATAD2A, GPR6, PTPRR, ACSF3, CDKN2D, COPS8-DT, CDC42SE1, MRPL15, NEIL2, MIR6715A, PLA2G4C, RNU1-108P, WDR18, ATP8B2, INSM2,
PRKACB, ENSG00000228175, TTI2, RPS15, WDR54, NEK9, AP000547.3, GNG5, NAMPT-AS1, CALD1, MUC3A, FTCD, EDRF1, ENSG00000255663, CRAT, JAML, TRMT5, HEY2, AC009061.1, STXBP5, ZNF845, GOLGA2, HMGN3, SBF1, SIK3,
AC068580.1, ENSG00000258120, ENSG00000228262, TNFSF9, AL589843.1, CYB5A, VARS1, SNHG28, RPL10P15, CHRNA4, GATA5, TJP2, CAP1, NDUFAF2, ID2-AS1, HEMK1, PRDM10, TMEM177, APP, ANK3, RRP7BP, AF067845.5, LRP10, CNOT8, ATP1B1,
MIA2-AS1, ZNF114, LRRC8C-DT, DRAP1, LOC101928008, BBS4, TRAPPC2, PHKG1, KHK, SAC3D1, METTL23, KRT223P, AC116021.1, LOC101927572, BCDIN3D, TTC39C, RN7SL688P, FMO4, MRPS14, EXOSC8, PCNX2, DR1, CR559946.1, FAHD2A, RALGAPB,
VPS35L, AHI1-DT, SH2D3C, TCEAL7, SMG6, ENSG00000260005, AP2B1, C2orf92, PLEKHG5, EIF4G2, KLF4, ENTPD4, IWS1, VAMP2, DHX38, LDLR, TPRA1, PNPLA8, DNAJA4, CCDC59, EIF2B3, SSR3, ACP6, ENSG00000232851, ENSG00000258290,
DLG1, BAZ2A, TXNDC11, ZNF875, ZC3H14, CDK17, AL358473.1, IPO11, PTGDS, PRKD3, LOC101927687, TMEM86A, ENSG00000261130, IER2, SLC25A48, AC021188.1, RHPN1, ZFAND4, ZCCHC9, KDELR1, SMARCA2, ANAPC5, LPAR2, RBM18, SMIM30,
RPS6P17, THRAP3, SH3BP2, EHHADH, PDS5A, CTSH, NTF4, CYB5D1, LY6K, U95743.1, USP21, RCOR2, MIR638, AL360268.1, ENSG00000159239, ANG, URGCP-MRPS24, MACROH2A2, CATSPERG, MTMR9, CRIM1-DT, CDIN1, PPIL4, RBL2, ACSL1,
UTP6, AGAP3, LOC102724159, ENSG00000272677, ZNF225, AC243585.2, CMTR2, ST13, MRPL10, PNKP, ZNF8, AC087289.2, UBQLN1, MMP7, GRIK3, GLYATL1-AS1, RAB6A, LGMN, CNOT9, PJA2, EEF1A2, STK16, IL6ST-DT, SCARNA2, SH3BGRL3,
ENSG00000272525, AC008083.3, AC112907.3, SH3RF2, LOC100287290, CRTAP, PSMD9, HSPA4L, ZNF286B, NUDT13, SLC9A5, ZSCAN20, ZNF24, PAWR, IQGAP3, MIPEP, ENSG00000260992, DPF3, RHOH, ENSG00000258465, USP53, XRCC5, ARV1, RNY1P1, XPA,
CNTNAP1, ENSG00000277119, CHN1, SLC46A1, ACACA, AC015813.4, AC010913.1, URI1, RPP30, ENSG00000232202, DDAH2, MEGF6, ENSG00000249330, PYGL, AC004053.1, KATNBL1, FPR3, KCTD12, TIMM10, ZBTB49, PPP3CB, TMEM178B, TSPYL2, CTB-30L5.1, KIF1C,
MMP17, AC005154.4, FOSL1, SNRK, ZCCHC24, FMC1, RRAS, AC051619.6, TUBA1A, ENSG00000283143, KDM2B, STMN1, NDFIP2, ENSG00000279257, HGH1, HMGCR, ENSG00000214369, AL358933.1, RERGL, MIR548Z, HIBADH, USP4, VWA8-AS1, CDC45, KIF11,
MFSD2A, PPP1R11, MAP2K7, NUB1, EDEM3, WDR13, SH3RF1, TLK1, ELK1, CDS2, ENSG00000196741, ZNF582, FARP1, AP002478.2, ZBTB7A, MCC, RRAGC, ENSG00000261553, UBE2S, SS18L2, EXOC5P1, ASPHD2, FSD1L, IL18R1, YARS2,
HOOK2, FP325332.1, NPM2, LOC100288637, ZNF587B, GOLGB1, MMP16, GRIFIN, PYM1, LDHA, RASSF7, SLC39A2, FHIP1B, ELOVL6, AL606468.1, GINM1, ZC3H18, RNF41, TZMP1, TMEM92, SGIP1, SSR4P1, ENSG00000267658, ENSG00000250770, CLBA1,
TGFB3, INCENP, ENSG00000186448, PXMP2, ENSG00000260274, FH, SEMA3B, WWOX, ENSG00000169084, FYTTD1, JAG1, GABRB3, IFI16, PSMB1, MIR4716, AC010997.2, DDOST, ZNF501, AC005841.1, GNPTG, MAPRE1, ADORA1, TECPR2, SLC25A26, ATXN2L,
GSTM2, ENSG00000236258, HAPLN1, SORBS3, U2SURP, FAM107B, AC087620.1, GPATCH11, ENSG00000273155, FDFT1, LNC-LBCS, TNFRSF13C, AC026691.1, QRSL1, DBP, KLHL26, ENSG00000204429, FZR1, AL049840.4, KLF8, LAMP3, GNAQ, BORCS5, N4BP2L2, CCDC144CP,
TMEM184C, RRP1, SMAD3-AS1, CLSTN1, UBASH3B, CDC42EP2, GPD1, HECTD3, GDF9, CYB561D2, ARVCF, RNA5SP281, KBTBD8, ENSG00000254974, SEPHS1, SRP72P2, ZNF586, CHPF2, AL161937.1, STC2, ORAI1, SCTR, NPNT, ENSG00000237978, MANCR,
FPGT-TNNI3K, SLC52A1, ARF4, ARAP2, ATF6, ENSG00000261761, LINC03013, TUBGCP3, ENSG00000265257, SNHG20, CEBPA-DT, RHBDF2, LINC00540, TMEM117, KCNIP3, PAF1, SYNCRIP, TGFBI, TEFM, TSPAN7, P2RY6, RHBDD1, NEK7, KCNIP2-AS1, RPA3,
CHEK2, BRSK1, RPL9, MOB3A, TMEM267, ENSG00000224713, ENSG00000255835, MBNL1, TRAPPC11, BCL2L11, CHMP2A, RNU6-1013P, CSTF1, IFT43, MINPP1, XRCC2, CSDE1, TSPAN6, SIN3A, AC109479.3, ENSG00000256028, PYCARD, TNIK, SLMAP, IKZF5,
CAMK2D, NAPG, CATSPER1, UBE2F, SLC12A7, POLR2J, TTC8, ENSG00000267282, HLA-DPA1, TIGD2, PDE4C, MCCC1, GPR19, THBS2, SCAP, MTFR2, SKIDA1, CDC123, LINC01089, LOC105372710, ENSG00000224321, UBAP2, ENSG00000235079, TTC36, GLB1L2,
IRF2BP1, SMIM10L1, RPA1, S100A11, RAB35-AS1, EXOSC3, ALDOA, NEK5, FAM185A, POU2F3, CELF5, RAN, NAPRT, UBE3C, RAD54L, ELAVL2, NR1H2, ARL16, LOC100507562, HAUS5-DT, MYSM1, ZNF682, FAM135A, RABEP1, ZNF784,
AL358176.4, ZNF516-DT, LINC00365, SIT1, AL137856.1, ZNF860, ENSG00000239523, LOC124902723, RBM47, MCTS1, RDH10-AS1, ADGRG7, REEP1, LIPT1, AC010327.5, FMR1-AS1, ANKRD29, EHBP1, SLC25A5, ERRFI1, HAGH, DAPK3, C10orf53, WWTR1, CENPA
